# negative regulation of transcription elongation by RNA polymerase II

Organism: Mus musculus
Source: Gene Ontology annotations
Aspect: biological process
Evidence codes: IBA biological aspect of ancestor; IDA direct assay; IEA electronic annotation; IMP mutant phenotype; ISO sequence orthology; ISS sequence or structural similarity

Any process that stops, prevents, or reduces the frequency, rate or extent of transcription elongation, the extension of an RNA molecule after transcription initiation and promoter clearance by the addition of ribonucleotides, catalyzed by RNA polymerase II.

Genes annotated directly (15):
- Axin1 (axin 1): acts upstream of or within, IDA PMID:10318824; IDA PMID:19204372
- Cdk9 (cyclin dependent kinase 9): acts upstream of or within, ISO
- Cdkl5 (cyclin dependent kinase like 5): involved in, ISS; ISO
- Eapp (E2F-associated phosphoprotein): acts upstream of or within, ISO PMID:15716352
- Ezh2 (enhancer of zeste 2 polycomb repressive complex 2 subunit): acts upstream of or within, IMP (has input Cdkn2b) PMID:19303854; IMP (has input Cdkn2a) PMID:19303854
- Nelfa (negative elongation factor complex member A, Whsc2): acts upstream of or within, IMP PMID:21670248 | involved in, IBA; IEA; ISO
- Nelfb (negative elongation factor complex member B): involved in, IMP PMID:19340312; IMP PMID:24656816; IMP PMID:25773599; IBA; 2 more
- Nelfcd (negative elongation factor complex member C/D, Th1l): involved in, IBA; IEA; ISO
- Nelfe (negative elongation factor complex member E, Rdbp): acts upstream of or within, IMP PMID:21670248 | involved in, IDA PMID:31399344; ISS; IBA; IEA; 1 more
- Parp1 (poly (ADP-ribose) polymerase family, member 1): acts upstream of or within, ISO | involved in, ISO
- Rnf168 (ring finger protein 168): involved in, ISS; ISO
- Shh (sonic hedgehog signaling molecule): acts upstream of or within, IDA (has input Shh) PMID:17284610
- Sirt6 (sirtuin 6): involved in, IDA PMID:25247314; IDA PMID:31399344
- Supt4a (SPT4A, DSIF elongation factor subunit): acts upstream of or within, IMP PMID:21670248
- Vhl (von Hippel-Lindau tumor suppressor): involved in, ISO

Genes annotated directly: involved in, ISS; IEA; ISO (6):
Hexim1, Hnrnpu, Ppp1ca, Ppp1r10, Recql5, Rnf8

Identifier: GO:0034244
Synonyms: negative regulation of RNA elongation from RNA polymerase II promoter; negative regulation of transcription elongation from RNA polymerase II promoter
Parent terms: is a negative regulation of DNA-templated transcription, elongation; is a regulation of transcription elongation by RNA polymerase II
Regulates: negatively regulates transcription elongation by RNA polymerase II
